Organism: Caenorhabditis elegans
Source: WormEnrichr library Anatomic Associations WormBase 2018
Set type: genes associated with an anatomical structure

Genes (27):
alr-1, ari-1.1, dkf-1, egl-36, egl-4, egl-5, flp-10, flp-11, inx-10, inx-13, inx-3, inx-7, kal-1, lim-6, rskd-1, seb-3, snf-11, sng-1, snt-1, sqr-1, ten-1, unc-2, unc-25, unc-46, unc-47,
unc-7, unc-9

Gene set: DVB(WBbt:0004822)
